Monocyte, Brain
Homo sapiens, CellMarker 2.0

Cell Ontology: CL:0000576
Papers: Increased macrophages and changed brain endothelial cell gene expression in the frontal cortex of people with schizophrenia displaying inflammation. Molecular psychiatry 2019 (PMID 30214039) | A cell type-specific transcriptomic approach to map B cell and monocyte type I interferon-linked pathogenic signatures in Multiple Sclerosis. Journal of autoimmunity 2019 (PMID 31047767) | Deep learning-based cell composition analysis from tissue expression profiles. Science advances 2020 (PMID 32832662) | Diversity of transcriptomic microglial phenotypes in aging and Alzheimer's disease. Alzheimer's & dementia : the journal of the Alzheimer's Association 2021 (PMID 34223696) | A lymphocyte-microglia-astrocyte axis in chronic active multiple sclerosis. Nature 2021 (PMID 34497421) | A genetic link between risk for Alzheimer's disease and severe COVID-19 outcomes via the OAS1 gene. Brain : a journal of neurology 2021 (PMID 34619763) | Single-cell RNA sequencing reveals B cell-related molecular biomarkers for Alzheimer's disease. Experimental & molecular medicine 2021 (PMID 34880454) | Brain macrophages acquire distinct transcriptomes in multiple sclerosis lesions and normal appearing white matter. Acta neuropathologica communications 2022 (PMID 35090578)
Tissue: Brain
Condition: normal

Marker genes (10):
- CCR2 (C-C motif chemokine receptor 2): review (PMID 34223696)
- CD14 (CD14 molecule): experiment (PMID 31047767, 34497421)
- CD74 (CD74 molecule): experiment (PMID 35090578)
- CLEC12A (C-type lectin domain family 12 member A): experiment (PMID 34880454)
- FCGR3A (Fc gamma receptor IIIa): experiment (PMID 30214039, 34619763)
- H2-Aa: experiment (PMID 35090578)
- H2-Ab1: experiment (PMID 35090578)
- LYZ (lysozyme): experiment (PMID 35090578)
- MS4A6A (membrane spanning 4-domains A6A): experiment (PMID 34880454)
- ZFP36L2 (ZFP36 like 2 zinc finger CCCH-type): experiment (PMID 34880454)
